# PMC1769521__F2

Organism: Homo sapiens
Source: Harmonizome dataset PFOCR Pathway Figure Associations 2023
Set type: pathway

Senescence via tumor suppressor pathways (Pathway Figure Optical Character Recognition, )

Genes (9):
- CDK6 (cyclin dependent kinase 6)
- BMI1 (BMI1 proto-oncogene, polycomb ring finger)
- MDM2 (MDM2 proto-oncogene)
- TBX2 (T-box transcription factor 2)
- DMP1 (dentin matrix acidic phosphoprotein 1)
- CDK4 (cyclin dependent kinase 4)
- CDK2 (cyclin dependent kinase 2)
- PML (PML nuclear body scaffold)
- CBX7 (chromobox 7)

Study: PMC1769521
Link: https://pfocr.wikipathways.org/figures/PMC1769521__F2.html
